# Meckel syndrome

Organism: Mus musculus
Source: Rat Genome Database disease ontology annotations
Evidence codes: IAGP association of genotype and phenotype; ISO sequence orthology

A ciliopathy that is characterized by renal cystic dysplasia, occipital encephalocele, polydactyly (post axial), hepatic developmental defects, and pulmonary hypoplasia.

Genes annotated directly (15):
- 2700049A03Rik (RIKEN cDNA 2700049A03 gene): ISO from ClinVar PMID:25741868
- B9d1 (B9 protein domain 1): IAGP from MouseDO; ISO from ClinVar PMID:17576681
- B9d2 (B9 protein domain 2): ISO from ClinVar PMID:25741868
- Cc2d2a (coiled-coil and C2 domain containing 2A): IAGP from MouseDO; ISO from ClinVar PMID:16199547
- Cep290 (centrosomal protein 290): ISO from ClinVar PMID:16199547
- Cep55 (centrosomal protein 55): IAGP from MouseDO
- Evc2 (EvC ciliary complex subunit 2): ISO from ClinVar PMID:23169490
- Mks1 (MKS transition zone complex subunit 1): IAGP from MouseDO; ISO from ClinVar PMID:16199547; ISO from ClinVar PMID:16415886
- Rpgrip1l (Rpgrip1-like): IAGP from MouseDO; ISO from ClinVar PMID:16199547
- Tbc1d32 (TBC1 domain family, member 32): IAGP from MouseDO
- Tctn1 (tectonic family member 1): ISO from ClinVar PMID:16199547
- Tctn2 (tectonic family member 2): ISO from ClinVar PMID:16199547
- Tmem237 (transmembrane protein 237): ISO from ClinVar PMID:25741868
- Tmem67 (transmembrane protein 67): IAGP from MouseDO; ISO from ClinVar PMID:16199547
- Txndc15 (thioredoxin domain containing 15): IAGP from MouseDO; ISO from ClinVar PMID:25741868

Genes annotated directly: ISO from ClinVar (6):
- Ttc6 (tetratricopeptide repeat domain 6)
- Cimip2b (ciliary microtubule inner protein 2B)
- Tmem17 (transmembrane protein 17)
- Ccdc172 (coiled-coil domain containing 172)
- Cep295 (centrosomal protein 295)
- Tmem138 (transmembrane protein 138)

Further genes annotated to more specific terms (9):
- Fto (FTO alpha-ketoglutarate dependent dioxygenase)
- Kif14 (kinesin family member 14)
- Nphp3 (nephronophthisis 3 (adolescent))
- Prmt9 (protein arginine methyltransferase 9)
- Rlig1 (RNA 5'-phosphate and 3'-OH ligase 1)
- Tmem107 (transmembrane protein 107)
- Tmem216 (transmembrane protein 216)
- Tmem218 (transmembrane protein 218)
- Tmem231 (transmembrane protein 231)

Identifier: DOID:0050778
Synonyms: Meckel Gruber syndrome; MKS
Parent terms: is a ciliopathy
Child terms with annotated genes: Meckel syndrome 9 (2); Meckel syndrome 10 (1); Meckel syndrome 11 (1); Meckel syndrome 12 (1); Meckel syndrome 1 (12); Meckel syndrome 2 (1); Meckel syndrome 3 (1); Meckel syndrome 4 (2); Meckel syndrome 5 (1); Meckel syndrome 6 (3); Meckel syndrome 7 (1); Meckel syndrome 8 (1); Meckel syndrome 14 (1); Meckel syndrome 13 (1)
